PMC5636791-41467 2017 866 MOESM2 ESM.xls-UP In UVC Only-Symbol
Homo sapiens, Enrichr library Rummagene signatures

Study: PMC5636791
Set type: gene sets mined from supplementary tables of open-access papers
Resource: https://rummagene.com/

Labelled up (243):
ABCA5, ACADSB, ACBD7, ACTBL2, ADAMTS5, AGT, AKR1E2, AKT3, AMIGO2, APLF, APLP1, AQP3, AREG, ARID3A, ARPIN, ATP1A3, ATP8B4, AUTS2, BANK1, BBC3, BHLHE40, BMF, BST1, C2CD4C, CADM2,
CALHM5, CAMKV, CAPN5, CASTOR1, CATSPERZ, CCBE1, CCDC80, CCN1, CCN2, CD14, CD53, CD9, CEMIP2, CFAP263, CFI, CHPF, CHST11, CLCNKA, CLCNKB, CLEC2L, COL5A2, COL6A2, COPZ2, CPED1, CRABP2,
CREB3L1, CSPG5, DCST1, DECR1, DES, DKK1, DKK3, DMKN, DNAJC22, DUSP6, EBI3, ECM1, EDNRA, EEPD1, EMB, EMILIN1, EMP1, ETS1, EVA1C, EVI5L, EXOC3L4, FAM171A2, FAM174B, FAM228B, FAM229B,
FAM78A, FAR2, FBXO16, FGD3, FGF1, FGF11, FMN1, FN1, FOSL2, FOXO3, FRAT1, FRMD6, FSIP1, FST, FZD1, GALNT6, GATM, GEM, GHR, GPR153, GRAMD2B, GREB1, GRPR, GXYLT2, GYS2,
H1-0, H3C13, H3C14, H3C15, HACD4, HMCN1, HOXC4, HTR7, IFI27, IFI27L1, IFI27L2, IFITM1, IFITM3, IL17D, IL1R1, IL24, IL6, IL7R, INAFM1, INCA1, INSIG1, INSYN1, IPMK, IRF2BPL, ITGA5,
KCND1, KCNQ1, KIF21B, KLF10, KLF6, KLHL24, KRT86, LACC1, LGALS2, LHFPL6, LUM, LYNX1, LYNX1-SLURP2, MAMDC2, MAMLD1, MDK, MLC1, MOXD1, MPP4, MPZ, MPZL3, MT1X, MT2A, MTUS2, MVB12B,
MYADM, MYRF, NAV3, NEBL, NGFR, NOTUM, NPAS4, NRP1, OAS3, ODAD3, OPTN, OR51I2, OR52D1, OTOA, P2RX6, P2RY6, PCDH12, PCDHB13, PCDHB15, PCDHB8, PCDHGA1, PCED1B, PDGFC, PECAM1, PGPEP1,
PHLDA1, PHYH, PIGP, PLAT, PLCL2, PNCK, PRKCH, PRR15, PSCA, RAB36, RBM47, RCAN1, REC114, REEP1, REPS2, RETREG1, RIBC2, RNASE4, RNF19A, RP1L1, SAMD4A, SAMD9L, SCN2A, SERPINI1, SLC16A13,
SLFN11, SLFN13, SMIM11, SMPD1, SNAI2, SNCG, SNPH, SPAG1, SPEF2, SPRED2, SRRM3, STX1B, SYNGR1, SYTL5, TCF7L1, TCN2, TENT5B, TGFB2, THAP2, THBS1, TLR1, TLR4, TLX3, TMEM139, TMEM151A,
TMEM255B, TMEM45A, TMEM50B, TMEM8B, TNFSF4, TRANK1, TRAPPC6B, TRIB1, TRPM4, TSPAN11, TSPAN13, VSIG10, VWCE, WNT11, YBX2, YPEL5, ZC2HC1A, ZNF385A
